GOBP_INOSITOL_TRISPHOSPHATE_METABOLIC_PROCESS
Mus musculus, MSigDB 2026.2.Mm, GO biological process

inositol trisphosphate metabolic process

Exact source: GO:0032957

Members (21):
- Scp2 (sterol carrier protein 2, liver)
- Arrb1 (arrestin, beta 1)
- Myh9 (myosin, heavy polypeptide 9, non-muscle)
- Itpk1 (inositol 1,3,4-triphosphate 5/6 kinase)
- P2ry1 (purinergic receptor P2Y, G-protein coupled 1)
- Grk2 (G protein-coupled receptor kinase 2)
- Inppl1 (inositol polyphosphate phosphatase-like 1)
- Plcb1 (phospholipase C, beta 1)
- Synj1 (synaptojanin 1)
- Itpkb (inositol 1,4,5-trisphosphate 3-kinase B)
- Ipmk (inositol polyphosphate multikinase)
- Gper1 (G protein-coupled estrogen receptor 1)
- Plcd1 (phospholipase C, delta 1)
- Ptafr (platelet-activating factor receptor)
- Lhcgr (luteinizing hormone/choriogonadotropin receptor)
- Plcg1 (phospholipase C, gamma 1)
- Plcg2 (phospholipase C, gamma 2)
- P2ry6 (pyrimidinergic receptor P2Y, G-protein coupled, 6)
- Plcb3 (phospholipase C, beta 3)
- Ntsr1 (neurotensin receptor 1)
- Pou1f1 (POU domain, class 1, transcription factor 1)
